RP11-509J21.3
Homo sapiens, miEAA, NPInter mature

microRNAs (20):
- hsa-miR-106a-3p
- hsa-miR-106b-3p
- hsa-miR-142-3p
- hsa-miR-20b-3p
- hsa-miR-302a-3p
- hsa-miR-302b-3p
- hsa-miR-302d-3p
- hsa-miR-302e
- hsa-miR-372-3p
- hsa-miR-373-3p
- hsa-miR-519d-3p
- hsa-miR-520a-5p
- hsa-miR-520b-3p
- hsa-miR-520c-3p
- hsa-miR-520d-5p
- hsa-miR-520e-3p
- hsa-miR-520f-3p
- hsa-miR-526b-3p
- hsa-miR-5590-3p
- hsa-miR-93-3p
